Organism: Rattus norvegicus
Source: miEAA, GO Annotations indirect mature

microRNAs (1):
rno-miR-132-3p

microRNA set: positive regulation of microtubule nucleation (GO:0090063)
